Disease: pontocerebellar hypoplasia type 6
Species: Xenopus laevis
Database: Alliance of Genome Resources disease annotations
Description: A pontocerebellar hypoplasia that is characterized by olivopontocerebellar hypoplasia and developmental delay, has material basis in autosomal recessive inheritance of mutation in the RARS2 gene.
Identifier: DOID:0060275
Synonyms: fatal infantile encephalopathy with mitochondrial respiratory chain defects; PCH6; RARS2-RELATED CONDITION
Parent terms: is a pontocerebellar hypoplasia
Evidence codes: IEA electronic annotation

Associated genes (1):
- rars2.S (arginyl-tRNA synthetase 2, mitochondrial S homeolog): implicated via orthology, IEA based on RARS2 (Hsa)
